Disease: acheiropody
Species: Xenopus laevis
Database: Alliance of Genome Resources disease annotations
Description: An osteochondrodysplasia characterized by a lack of formation of the distal extremities has material basis in mutation in the LMBR1 gene.
Identifier: DOID:0050603
Synonyms: acheiropodia; ACHP; Brazilian type acheiropody; Horn-Kolb syndrome
Parent terms: is a autosomal recessive disease; is a osteochondrodysplasia; is a Congenital Foot Deformities; is a Congenital Hand Deformities
Evidence codes: IEA electronic annotation

Associated genes (1):
- lmbr1.L (limb development membrane protein 1 L homeolog): implicated via orthology, IEA based on LMBR1 (Hsa)
